# 12869505-Table3

Organism: Homo sapiens
Source: Harmonizome dataset GeneSigDB Published Gene Signatures
Set type: PubMedID
Association: gene-PubMedID associations by PubMedID of publication reporting gene signature
Measurement: association by data aggregation

Genes (33):
- BLVRB (biliverdin reductase B)
- BZW2 (basic leucine zipper and W2 domains 2)
- CCND3 (cyclin D3)
- CDK6 (cyclin dependent kinase 6)
- CREG1 (cellular repressor of E1A stimulated genes 1)
- CUL4A (cullin 4A)
- CXCR4 (C-X-C motif chemokine receptor 4)
- DALRD3 (DALR anticodon binding domain containing 3)
- DCTN6 (dynactin subunit 6)
- EEF1A1 (eukaryotic translation elongation factor 1 alpha 1)
- GCC2 (GRIP and coiled-coil domain containing 2)
- IL33R (interleukin 33 receptor)
- KIT (KIT proto-oncogene, receptor tyrosine kinase)
- KPNA2 (karyopherin subunit alpha 2)
- LAPTM5 (lysosomal protein transmembrane 5)
- LGALS9 (galectin 9)
- PCP4L1 (Purkinje cell protein 4 like 1)
- PODXL (podocalyxin like)
- RCC2 (regulator of chromosome condensation 2)
- RNF128 (ring finger protein 128)
- RPL7 (ribosomal protein L7)
- RPLP0 (ribosomal protein lateral stalk subunit P0)
- RPS23 (ribosomal protein S23)
- RPS3A (ribosomal protein S3A)
- RPS6 (ribosomal protein S6)
- RPS7 (ribosomal protein S7)
- SAMSN1 (SAM domain, SH3 domain and nuclear localization signals 1)
- SLC4A1 (solute carrier family 4 member 1 (Diego blood group))
- SMARCD2 (SWI/SNF related BAF chromatin remodeling complex subunit D2)
- SNRPG (small nuclear ribonucleoprotein polypeptide G)
- UCP2 (uncoupling protein 2)
- UGCG (UDP-glucose ceramide glucosyltransferase)
- UPF1 (UPF1 RNA helicase and ATPase)

Study: PMID:12869505
Link: http://genesigdb.org/genesigdb/signaturedetail.jsp?signatureId=12869505-Table3
